Organism: Xenopus laevis
Source: Alliance of Genome Resources disease annotations
Evidence codes: IEA electronic annotation

Associated genes (2):
- nans.L (N-acetylneuraminate synthase L homeolog): implicated via orthology, IEA based on NANS (Hsa)
- nans.S (N-acetylneuraminate synthase S homeolog): implicated via orthology, IEA based on NANS (Hsa)

Disease: spondyloepimetaphyseal dysplasia, Genevieve-type
A spondyloepimetaphyseal dysplasia that is characterized by infantile-onset severe developmental delay and skeletal dysplasia, including short stature, premature carpal ossification, platyspondyly, longitudinal metaphyseal striations, and small epiphyses and has material basis in homozygous or compound heterozygous mutation in the NANS gene on chromosome 9q22.
Identifier: DOID:0080576
Synonyms: NANS deficiency; SEMDG; SEMD, Genevieve type
Parent terms: is a autosomal recessive disease; is a spondyloepimetaphyseal dysplasia; is a intellectual disability; is a microcephaly; is a Hirsutism; is a Ataxia
